GO term: inferior colliculus development
Species: Canis lupus familiaris
Database: Gene Ontology annotations
Description: The process whose specific outcome is the progression of the inferior colliculus over time, from its formation to the mature structure. The inferior colliculus (IC) (Latin, lower hill) is the principal midbrain nucleus of the auditory pathway and receives input from several more peripheral brainstem nuclei in the auditory pathway, as well as inputs from the auditory cortex. The inferior colliculus has three subdivisions: the central nucleus (CIC), a dorsal cortex (DCIC) by which it is surrounded, and an external cortex (ICX) which is located laterally.
Identifier: GO:0061379
Parent terms: is a animal gross anatomical part developmental process; part of corpora quadrigemina development
Aspect: biological process
Evidence codes: IEA electronic annotation

Genes annotated directly (1):
- FOXB1 (forkhead box B1): involved in, IEA
